Disease: Camurati-Engelmann disease 1
Species: Xenopus laevis
Database: Alliance of Genome Resources disease annotations
Description: An osteosclerosis characterized by the cortical thickening of the diaphyses of the long bones that has material basis in domain-specific heterozygous mutations in the transforming growth factor-beta-1 gene (TGFB1) on chromosome 19q13.
Identifier: DOID:0061229
Synonyms: CAEND1
Parent terms: is a autosomal dominant disease; is a Camurati-Engelmann disease
Evidence codes: IEA electronic annotation

Associated genes (2):
- tgfb1.S (transforming growth factor beta 1 S homeolog): implicated via orthology, IEA based on TGFB1 (Hsa)
- tgfb1.L (transforming growth factor beta 1 L homeolog): implicated via orthology, IEA based on TGFB1 (Hsa)
